# inclusion body assembly

Organism: Rattus norvegicus
Source: Gene Ontology annotations
Aspect: biological process
Evidence codes: ISO sequence orthology

The aggregation, arrangement and bonding together of a set of components to form an inclusion body.

Genes annotated directly (3):
- Epg5 (ectopic P-granules 5 autophagy tethering factor): acts upstream of or within, ISO
- Psap (prosaposin): acts upstream of or within, ISO
- Mfsd8 (major facilitator superfamily domain containing 8): acts upstream of or within, ISO

Further genes annotated to more specific terms (8):
- Dlgap1 (DLG associated protein 1)
- Hdac6 (histone deacetylase 6)
- Hsp90aa1 (heat shock protein 90 alpha family class A member 1)
- Pmp22 (peripheral myelin protein 22)
- Prkn (parkin RBR E3 ubiquitin protein ligase)
- Trim37 (tripartite motif-containing 37)
- Ubd (ubiquitin like modifier D)
- Vcp (valosin-containing protein)

Identifier: GO:0070841
Parent terms: is a cellular component assembly
Child terms with annotated genes: aggresome assembly (7); neurofibrillary tangle assembly (1)
